# NCI-H196

Organism: Homo sapiens
Source: Harmonizome dataset Sanger Dependency Map Cancer Cell Line Proteomics
Set type: cell line
Association: gene-cell line associations by differential expression of genes across cell lines
Measurement: protein expression by mass spectrometry

cell line derived from Small Cell Lung Carcinoma Metastasis (Cell Model Passports, SIDM00761)

Higher abundance (99):
- ACBD5 (acyl-CoA binding domain containing 5)
- ADGRE5 (adhesion G protein-coupled receptor E5)
- AGPAT1 (1-acylglycerol-3-phosphate O-acyltransferase 1)
- AGTRAP (angiotensin II receptor associated protein)
- AMOT (angiomotin)
- ASCC3 (activating signal cointegrator 1 complex subunit 3)
- ATP2A2 (ATPase sarcoplasmic/endoplasmic reticulum Ca2+ transporting 2)
- AVL9 (AVL9 cell migration associated)
- BAZ1B (bromodomain adjacent to zinc finger domain 1B)
- BAZ2A (bromodomain adjacent to zinc finger domain 2A)
- BST2 (bone marrow stromal cell antigen 2)
- BTN2A1 (butyrophilin subfamily 2 member A1)
- CMPK2 (cytidine/uridine monophosphate kinase 2)
- CNN1 (calponin 1)
- CNTRL (centriolin)
- COG1 (component of oligomeric golgi complex 1)
- CTTNBP2NL (CTTNBP2 N-terminal like)
- CUL4A (cullin 4A)
- CXADR (CXADR cell adhesion molecule)
- DCP1A (decapping mRNA 1A)
- DCP1B (decapping mRNA 1B)
- DDX24 (DEAD-box helicase 24)
- DHFR (dihydrofolate reductase)
- DHRS1 (dehydrogenase/reductase 1)
- DIAPH2 (diaphanous related formin 2)
- DNAJC30 (DnaJ heat shock protein family (Hsp40) member C30)
- EDEM3 (ER degradation enhancing alpha-mannosidase like protein 3)
- EIF2AK2 (eukaryotic translation initiation factor 2 alpha kinase 2)
- EVPL (envoplakin)
- EXOC8 (exocyst complex component 8)
- FMO3 (flavin containing dimethylaniline monoxygenase 3)
- GCFC2 (GC-rich sequence DNA-binding factor 2)
- GIMAP4 (GTPase, IMAP family member 4)
- HLA-B (major histocompatibility complex, class I, B)
- HLA-C (major histocompatibility complex, class I, C)
- HLA-F (major histocompatibility complex, class I, F)
- HLA-G (major histocompatibility complex, class I, G)
- HSDL1 (hydroxysteroid dehydrogenase like 1)
- IFI44 (interferon induced protein 44)
- IFI44L (interferon induced protein 44 like)
- IFIT1 (interferon induced protein with tetratricopeptide repeats 1)
- IFIT3 (interferon induced protein with tetratricopeptide repeats 3)
- IKBIP (IKBKB interacting protein)
- ISG15 (ISG15 ubiquitin like modifier)
- ITGA1 (integrin subunit alpha 1)
- JPH2 (junctophilin 2)
- LAMB1 (laminin subunit beta 1)
- LAMC1 (laminin subunit gamma 1)
- LOC105373271 (uncharacterized LOC105373271)
- LRP10 (LDL receptor related protein 10)
- LSM14A (LSM14A mRNA processing body assembly factor)
- MAP1A (microtubule associated protein 1A)
- MGAT2 (alpha-1,6-mannosyl-glycoprotein 2-beta-N-acetylglucosaminyltransferase)
- MSRB2 (methionine sulfoxide reductase B2)
- MTCH1 (mitochondrial carrier 1)
- MUC20 (mucin 20, cell surface associated)
- MX1 (MX dynamin like GTPase 1)
- NNT (nicotinamide nucleotide transhydrogenase)
- OAS3 (2'-5'-oligoadenylate synthetase 3)
- OS9 (OS9 endoplasmic reticulum lectin)
- OXCT1 (3-oxoacid CoA-transferase 1)
- PARVA (parvin alpha)
- PCDHB4 (protocadherin beta 4)
- PDIA3 (protein disulfide isomerase family A member 3)
- PDIA5 (protein disulfide isomerase family A member 5)
- PDK1 (pyruvate dehydrogenase kinase 1)
- PHYH (phytanoyl-CoA 2-hydroxylase)
- PLSCR1 (phospholipid scramblase 1)
- PPFIA1 (PPFI scaffold protein A1)
- PYM1 (PYM1 exon junction complex associated factor)
- RAB18 (RAB18, member RAS oncogene family)
- RAB23 (RAB23, member RAS oncogene family)
- RAB7A (RAB7A, member RAS oncogene family)
- RACGAP1 (Rac GTPase activating protein 1)
- RAI1 (retinoic acid induced 1)
- RASAL2 (RAS protein activator like 2)
- RHEB (Ras homolog, mTORC1 binding)
- RMDN3 (regulator of microtubule dynamics 3)
- RSU1 (Ras suppressor protein 1)
- SACK1F (scaffolding CK1 anchoring protein F)
- SARM1 (sterile alpha and TIR motif containing 1)
- SEC11A (SEC11 homolog A, signal peptidase complex subunit)
- SEC22B (SEC22 homolog B, vesicle trafficking protein)
- SFSWAP (splicing factor SWAP)
- SIX1 (SIX homeobox 1)
- SLC25A46 (solute carrier family 25 member 46)
- SLC38A10 (solute carrier family 38 member 10)
- SLFN5 (schlafen family member 5)
- SLMAP (sarcolemma associated protein)
- SNX5 (sorting nexin 5)
- STAT1 (signal transducer and activator of transcription 1)
- STIM1 (stromal interaction molecule 1)
- SYNE3 (spectrin repeat containing nuclear envelope family member 3)
- SYNM (synemin)
- TAP2 (transporter 2, ATP binding cassette subfamily B member)
- TBK1 (TANK binding kinase 1)
- TREX1 (three prime repair exonuclease 1)
- TSPYL1 (TSPY like 1)
- WBP2 (WW domain binding protein 2)

Lower abundance (98):
ALAD, AP1S1, ARPC5L, ATP13A1, BMI1, C11orf16, C11orf98, C1QBP, CCDC137, CDCP1, CDK18, CDK2AP1, CHCHD6, CLPB, COL11A1, CPVL, CSNK1E, DAZAP1, DCTPP1, DDX41, DNM1P26, DNTTIP1, EIF2B2, ETV6, EZH2,
FANCI, GIPC2, GIT1, GK, GNG10, GPD1L, GRWD1, GTF2E2, GTPBP6, GULP1, HOXD3, KAT8, LMBRD2, LRWD1, MAPKAPK5, MCDR3, MEMO1, NGDN, NIP7, NMRAL1, NOC4L, NOL8, NOP14, NOP16, NOP2,
NUCLEOLIN, PAIP2, PECR, PHF6, POLR1A, PPP2R2A, PSMD10, PUS1, QSOX2, RBM33, RECQL, RFC1, RNA5SP422, RNF214, RPL5, RPS19BP1, RWDD1, SDAD1, SF3B5, SLC9D1, SNAPIN, SNRPC, SRSF1, STIM2, SUGP1,
SUMO1, TAGLN3, THOC3, THOP1, TIAL1, TIMM13, TIMM8B, TRIP12, TRIT1, TRMT2A, TRO, TSC22D2, TTI1, TXLNG, UNG, UTP14A, UXT, VPS13A, VPS37B, WDR75, XPC, YAP1, ZC3H11A

Link: https://cellmodelpassports.sanger.ac.uk/passports/SIDM00761
